Organism: Macaca mulatta
Source: Gene Ontology annotations
Aspect: biological process
Evidence codes: IEA electronic annotation

Genes annotated directly (1):
- FCER1A (Fc epsilon receptor Ia): involved in, IEA

GO term: type I hypersensitivity
An inflammatory response driven by antigen recognition by antibodies bound to Fc receptors on mast cells or basophils, occurring within minutes after exposure of a sensitized individual to the antigen, and leading to the release of a variety of inflammatory mediators such as histamines.
Identifier: GO:0016068
Synonyms: immediate hypersensitivity response
Parent terms: is a hypersensitivity; is a immunoglobulin mediated immune response
